Organism: Homo sapiens
Source: Probes & Drugs

Targets (4):
- MLNR (motilin receptor): agonist, modulator; biochemical pActivity 7.9; cellular pActivity 6.96; drug target
- CYP2D6 (cytochrome P450 family 2 subfamily D member 6 (gene/pseudogene)): biochemical pActivity 4.47
- CYP3A4 (cytochrome P450 family 3 subfamily A member 4): biochemical pActivity 4.37
- KCNH2 (potassium voltage-gated channel subfamily H member 2): biochemical pActivity 4.8

Compound: CAMICINAL
